rhombomere 2
Danio rerio, FishEnrichr library Phenotype GeneRIF Predicted zscore

Set type: genes predicted for the term from their co-expression with genes already linked to it

Genes (85):
ajuba, akt2, alcamb, amotl2a, arf1, bms1, boc, cdh2, cdkn1ca, cemip2, cers2b, cldnk, cyp2aa9, dag1, dld, e2f7, efnb2b, epha4a, ephb4b, ewsr1a, fbl, fgf3, fgfr1a, foxc1a, frem1b,
fzd7a, gli1, gli2a, gli2b, gpc4, greb1, gspt1l, hcfc1a, her8a, hoxd4a, igf2bp1, jam2a, jun, kdm6ba, krt8, lama1, lamb1a, lfng, meis3, meox1, mmp15b, myf5, nkx2.7, nkx6-2, nog1,
nog2, notch3, nucleolin, olig2, paics, panx1a, pard6gb, pes1, plod1a, ppp1r14aa, prps1a, ptch2, qkia, rax, rbmx, sae1, sec31a, selenoh, smarca4a, smarcc1a, smo, sox10, sox2, sox9a, sulf1,
ube2ib, unc45b, vim, wls, wnt5b, yap1, ybx1, zbtb16a, zeb1b, zeb2a
